Organism: Homo sapiens
Source: Rat Genome Database disease ontology annotations
Evidence codes: IAGP association of genotype and phenotype

Genes annotated directly (1):
- DNAL1 (dynein axonemal light chain 1): IAGP from OMIM; IAGP from ClinVar PMID:21496787; IAGP from ClinVar PMID:24033266; 2 more

Disease: primary ciliary dyskinesia 16
A primary ciliary dyskinesia that is characterized by autosomal recessive inheritance with absence of ciliary outer dynein arms, early infantile onset of respiratory distress, and variable occurrence of situs inversus and has material basis in homozygous mutation in the DNAL1 gene on chromosome 14q24.3.
Identifier: DOID:0110613
Synonyms: CILD16; primary ciliary dyskinesia 16 with or without situs inversus
Parent terms: is a primary ciliary dyskinesia
